Pathway: 3'-end pre-mRNA processing pathway
Species: Homo sapiens
Database: Rat Genome Database Pathway Ontology annotations
Description: The 3'-end processing of pre-mRNA is intimately coupled to pol II transcription termination, splicing, mRNA transport and translation.
Identifier: PW:0001579
Parent terms: is a mRNA maturation pathway
Evidence codes: TAS traceable author statement

Genes annotated directly (22):
- CLP1 (cleavage factor polyribonucleotide kinase subunit 1): TAS PMID:21957020; TAS PMID:24243805
- CPSF1 (cleavage and polyadenylation specific factor 1): TAS PMID:21957020; TAS PMID:24243805
- CPSF2 (cleavage and polyadenylation specific factor 2): TAS PMID:21957020; TAS PMID:24243805
- CPSF3 (cleavage and polyadenylation specific factor 3): TAS PMID:21957020; TAS PMID:24243805
- CPSF4 (cleavage and polyadenylation specific factor 4): TAS PMID:21957020; TAS PMID:24243805
- CPSF6 (cleavage and polyadenylation specific factor 6): TAS PMID:21957020; TAS PMID:24243805
- CPSF7 (cleavage and polyadenylation specific factor 7): TAS PMID:21957020; TAS PMID:24243805
- CSTF1 (cleavage stimulation factor subunit 1): TAS PMID:21957020; TAS PMID:24243805
- CSTF2 (cleavage stimulation factor subunit 2): TAS PMID:21957020; TAS PMID:24243805
- CSTF2T (cleavage stimulation factor subunit 2 tau variant): TAS PMID:21957020; TAS PMID:24243805
- CSTF3 (cleavage stimulation factor subunit 3): TAS PMID:21957020; TAS PMID:24243805
- DXO (decapping exoribonuclease): TAS PMID:21957020
- FIP1L1 (factor interacting with PAPOLA and CPSF1): TAS PMID:21957020; TAS PMID:24243805
- NUDT21 (nudix hydrolase 21): TAS PMID:21957020; TAS PMID:24243805
- PABPN1 (poly(A) binding protein nuclear 1): TAS PMID:24243805
- PAPOLA (poly(A) polymerase alpha): TAS PMID:24243805
- PAPOLB (poly(A) polymerase beta): TAS PMID:24243805
- PAPOLG (poly(A) polymerase gamma): TAS PMID:24243805
- PCF11 (PCF11 cleavage and polyadenylation factor subunit): TAS PMID:21957020; TAS PMID:24243805
- SYMPK (symplekin scaffold protein): TAS PMID:21957020; TAS PMID:24243805
- WDR33 (WD repeat domain 33): TAS PMID:21957020; TAS PMID:24243805
- XRN2 (5'-3' exoribonuclease 2): TAS PMID:21957020
